Organism: Danio rerio
Source: Gene Ontology annotations
Aspect: biological process
Evidence codes: ISS sequence or structural similarity

Genes annotated directly (1):
- arxa (aristaless related homeobox a): involved in, ISS

GO term: intestinal type I enteroendocrine cell differentiation
The process in which relatively unspecialized cells acquire specialized structural and/or functional features of an intestinal type I enteroendocrine cell. Intestinal type I enteroendocrine cells are found in the duodenum and jejunum and secrete cholecystokinin.
Identifier: GO:7770022
Synonyms: CCK cell differentiation
Parent terms: is a enteroendocrine cell differentiation; is a intestinal epithelial cell differentiation
